Compounds and their targets, Probes & Drugs
Organism: Homo sapiens
Each line gives the genes, then the name.

STAT5A (cellular pActivity 6.39) -> PD216078
STAT5A (cellular pActivity 6.47) -> PD216020
STAT5A (cellular pActivity 6.48) -> PD216068
STAT5A (cellular pActivity 6.51) -> PD216054
STAT5A (cellular pActivity 6.57) -> PD216028
STAT5A (cellular pActivity 6.68) -> PD216060
STAT5A (cellular pActivity 6.7) -> PD216080
STAT5A (cellular pActivity 6.8) -> PD216082
STAT5A (cellular pActivity 6.89) -> PD216076
STAT5A (inhibitor; biochemical pActivity 6.14) -> compound (±)-2 [PMID: 41108282]
STAT5B (biochemical pActivity 6.1); STAT5A (cellular pActivity 6.0) -> PD216064
STAT5B (biochemical pActivity 6.4); STAT5A (cellular pActivity 6.01) -> PD216066
STAT5B (inhibitor) -> AC-4-130
STAT6 (biochemical pActivity 6.18; cellular pActivity 5.57) -> STAT6-IN-2
STAT6 (biochemical pActivity 7.36) -> STAT6-IN-3
STAT6 (biochemical pActivity 7.68; cellular pActivity 7.68) -> AS1517499
STAT6 (biochemical pActivity 8.72) -> AS1810722
STAT6 (biochemical pActivity 9.15) -> YM-341619
STAT6 (degrader) -> AK-1690
STAT6 (inhibitor; biochemical pActivity 7.55) -> STAT6-IN-1
STING1 (activator; biochemical pActivity 6.78; cellular pActivity 5.24) -> ADU-S100
STING1 (agonist) -> ADU-S100
STING1 (agonist) -> diABZI-4
STING1 (agonist; biochemical pActivity 5.26) -> ZSA-215
STING1 (agonist; biochemical pActivity 5.39) -> SNX281
STING1 (agonist; biochemical pActivity 5.76; cellular pActivity 5.08) -> MSA-2
STING1 (agonist; biochemical pActivity 5.92; cellular pActivity 5.97); ROCR (biochemical pActivity 7.7) -> cyclic di-GMP
STING1 (agonist; biochemical pActivity 6.62; cellular pActivity 6.62) -> compound 40 [PMID: 33470814]
STING1 (agonist; biochemical pActivity 6.73; cellular pActivity 6.73) -> C53
STING1 (agonist; biochemical pActivity 8.38; cellular pActivity 4.81) -> PD039600
STING1 (agonist; biochemical pActivity 8.53) -> ulevostinag
STING1 (antagonist; biochemical pActivity 6.31) -> ASF24
STING1 (biochemical pActivity 4.35) -> STING agonist-7
STING1 (biochemical pActivity 4.38; cellular pActivity 6.29) -> ADU-S100
STING1 (biochemical pActivity 4.3; cellular pActivity 4.52) -> PD234308
STING1 (biochemical pActivity 4.64) -> MSA-2 dimer
STING1 (biochemical pActivity 4.86; cellular pActivity 5.13) -> STING agonist-14
STING1 (biochemical pActivity 5.16; cellular pActivity 5.63) -> SR-717 (free acid)
STING1 (biochemical pActivity 5.16; cellular pActivity 6.55) -> STING agonist-45
STING1 (biochemical pActivity 5.46); GLA (biochemical pActivity 4.64); FBA (biochemical pActivity 4.5) -> CRIDANIMOD
